Disease: hypertrophic cardiomyopathy 16
Species: Rattus norvegicus
Database: Rat Genome Database disease ontology annotations
Description: A familial hypertrophic cardiomyopathy that has material basis in heterozygous mutation in the MYOZ2 gene on chromosome 4q26.
Identifier: DOID:0110322
Synonyms: cardiomyopathy familial hypertrophic 16; CMH16; MYOZ2-RELATED CONDITION
Parent terms: is a familial hypertrophic cardiomyopathy
Evidence codes: ISO sequence orthology

Genes annotated directly (1):
- Myoz2 (myozenin 2): ISO from OMIM; ISO from ClinVar PMID:17347475
